Organism: Macaca mulatta
Source: Gene Ontology annotations
Aspect: biological process
Evidence codes: IEA electronic annotation

Genes annotated directly (1):
- CAV3 (caveolin 3): involved in, IEA

GO term: negative regulation of membrane depolarization during cardiac muscle cell action potential
Any process that stops, prevents or reduces the frequency, rate or extent of membrane depolarization during a cardiac muscle cell action potential.
Identifier: GO:1900826
Synonyms: down regulation of membrane depolarization during cardiac muscle cell action potential; down-regulation of membrane depolarization during of cardiac muscle cell action potential; downregulation of membrane depolarization during cardiac muscle cell action potential
Parent terms: is a regulation of membrane depolarization during cardiac muscle cell action potential; is a negative regulation of membrane depolarization
Regulates: negatively regulates membrane depolarization during cardiac muscle cell action potential
